Organism: Homo sapiens
Source: DIANA-TarBase v9

Targets supported by Luciferase Reporter Assay (1):
- CD276 (CD276 molecule)

microRNA: hsa-miR-363-5p
